Disease: TARP syndrome
Species: Homo sapiens
Database: Orphanet rare diseases and associated genes
Description: TARP syndrome is a rare developmental defect during embryogenesis syndrome characterized by Robin sequence (micrognathia, glossoptosis, and cleft palate), atrial septal defect, persistence of the left superior vena cava, and talipes equinovarus. The phenotype is variable, some patients present with further dysmorphic characteristics (e.g. hypertelorism, ear abnormalities) while others do not have any key findings. Additional features, such as syndactyly, polydactyly, or brain anomalies (e.g. cerebellar hypoplasia), have also been reported. The syndrome is almost invariably lethal with affected males either dying prenatally or living just a few months.
Identifier: ORPHA:2886
Parent terms: is a Rare syndrome with cardiac malformations; is a Rare disease with Pierre Robin syndrome; is a Multiple congenital anomalies/dysmorphic syndrome-intellectual disability; is a Genetic multiple congenital anomalies/dysmorphic syndrome-intellectual disability; is a Genetic syndromic Pierre Robin syndrome

Associated genes (1):
- RBM10 (RNA binding motif protein 10): disease-causing germline mutation(s), PMID:21910224
